Set: RNA interference and miRNA WP394
Species: Caenorhabditis elegans
Database: WormEnrichr library WikiPathways 2018
Set type: genes taking part in a curated pathway

Genes (21):
alg-1 alg-2 dcr-1 drsh-1 ego-1 lin-14 lin-28 lin-41 mut-16 mut-7 pash-1 ppw-1 rde-1 rde-2 rde-3 rde-4 rrf-1 rrf-2 rrf-3 tsn-1 vig-1
